# TG(16:0/20:4(5Z,8Z,11Z,14Z)/20:4(5Z,8Z,11Z,14Z))[iso3]

Organism: Homo sapiens
Source: Harmonizome dataset HMDB Metabolites of Enzymes
Set type: metabolite
Association: protein-metabolite associations by manual literature curation
Measurement: association by literature curation

Genes (30):
APOC2, CEL, CES1, CPT1A, CPT1B, CPT2, DGAT1, DGAT2, GPAT3, LIPA, LIPC, LIPE, LIPF, LIPG, LPL, MGLL, MOGAT1, MOGAT2, MOGAT3, MTTP, P4HB, PLB1, PLIN4, PNLIP, PNLIPRP1,
PNLIPRP2, PNLIPRP3, PNPLA2, PNPLA3, PNPLA4

Link: http://www.hmdb.ca/metabolites/HMDB05392
